Organism: Arabidopsis thaliana
Source: Plant Cistrome DAP-seq (O'Malley et al. 2016)
Assay: DAP-seq on native, methylated leaf genomic DNA
Peaks: 8629
Target rule: peak summit from 1,000 bp upstream to 200 bp downstream of the gene start

Genes with a peak near their start (2707):
4CL3, AAC2, AAE7, AAP8, ABC4, ABCA1, ABCB24, ABCE2, ABCE3, ABCG20, ABCG30, ABCG31, ABCI10, ABCI11, ABCI17, ABCI20, ABIL3, ACA11, ACA8, ACD5, ACR5, ACS4, ACS9, ACT1, ACT12,
ADC1, ADC2, ADF10, ADF7, AGC1.5, AGD1, AGD6, AGD7, AGL19, AGL30, AGL58, AGL99, AGP41, AGT2, AIR12, AIR3, AKN2, AKR2, AKR4C8, ALDH5F1, ALE2, ALIS5, ALKBH2, AOC1, AOP3,
AOX1B, APC7, APEM9, APG10, APK4, APRL5, APS3, APS4, ARA6, ARAD2, ARF16, ARF19, ARF9, ARFB1C, ARFD1A, ARLA1D, ARO4, ARPC4, ASE3, ASG7, ASL9, ASP3, ASP4, ASP5, AT-HSFA5,
AT1G01225, AT1G01310, AT1G01350, AT1G01453, AT1G01540, AT1G01910, AT1G01920, AT1G01930, AT1G01970, AT1G02020, AT1G02060, AT1G02330, AT1G02813, AT1G02816, AT1G03070, AT1G03200, AT1G03365, AT1G03400, AT1G03810, AT1G03920, AT1G04470, AT1G04500, AT1G04501, AT1G04645, AT1G04680,
AT1G04945, AT1G04960, AT1G04970, AT1G05060, AT1G05380, AT1G05410, AT1G05577, AT1G05710, AT1G05780, AT1G05860, AT1G06030, AT1G06070, AT1G06270, AT1G06710, AT1G07280, AT1G07310, AT1G07747, AT1G07795, AT1G07850, AT1G08610, AT1G08760, AT1G08845, AT1G08870, AT1G08890, AT1G09190,
AT1G09520, AT1G09590, AT1G09710, AT1G10000, AT1G10020, AT1G10095, AT1G10390, AT1G10682, AT1G10690, AT1G10800, AT1G10865, AT1G11100, AT1G11175, AT1G11300, AT1G11520, AT1G11630, AT1G11640, AT1G12000, AT1G12310, AT1G12340, AT1G12590, AT1G12672, AT1G12810, AT1G12855, AT1G12870,
AT1G12960, AT1G13470, AT1G13610, AT1G13780, AT1G13910, AT1G14200, AT1G14205, AT1G14260, AT1G14430, AT1G14460, AT1G14560, AT1G14780, AT1G14990, AT1G15002, AT1G15010, AT1G15150, AT1G15230, AT1G15240, AT1G15270, AT1G15405, AT1G15410, AT1G15415, AT1G15450, AT1G15480, AT1G15825,
AT1G15830, AT1G15970, AT1G16000, AT1G16025, AT1G16080, AT1G16170, AT1G16180, AT1G16260, AT1G16270, AT1G16445, AT1G16480, AT1G16489, AT1G16740, AT1G17340, AT1G17410, AT1G17450, AT1G17520, AT1G17670, AT1G17744, AT1G18090, AT1G18160, AT1G18170, AT1G18280, AT1G18410, AT1G18420,
AT1G18530, AT1G18610, AT1G18660, AT1G18770, AT1G18773, AT1G18910, AT1G19060, AT1G19070, AT1G19200, AT1G19240, AT1G19340, AT1G19370, AT1G19680, AT1G19690, AT1G19900, AT1G20065, AT1G20400, AT1G20540, AT1G20570, AT1G20580, AT1G20990, AT1G21060, AT1G21320, AT1G21323, AT1G21350,
AT1G21722, AT1G21990, AT1G22270, AT1G22600, AT1G23100, AT1G23149, AT1G23150, AT1G23280, AT1G23560, AT1G23780, AT1G24050, AT1G24110, AT1G24250, AT1G24290, AT1G25240, AT1G25530, AT1G25570, AT1G26140, AT1G26218, AT1G26220, AT1G26270, AT1G26490, AT1G26500, AT1G26530, AT1G26730,
AT1G27400, AT1G27410, AT1G27520, AT1G27540, AT1G27700, AT1G27880, AT1G28060, AT1G28281, AT1G28307, AT1G28395, AT1G28760, AT1G28970, AT1G28980, AT1G29195, AT1G29960, AT1G30070, AT1G30590, AT1G30630, AT1G30640, AT1G30700, AT1G30760, AT1G31000, AT1G31163, AT1G31220, AT1G31240,
AT1G31460, AT1G31730, AT1G32120, AT1G32140, AT1G32220, AT1G32290, AT1G32710, AT1G32763, AT1G32860, AT1G32920, AT1G33030, AT1G33220, AT1G33230, AT1G33475, AT1G33750, AT1G33770, AT1G33970, AT1G34110, AT1G34300, AT1G35333, AT1G35780, AT1G36950, AT1G36980, AT1G42470, AT1G42700,
AT1G43580, AT1G43810, AT1G44080, AT1G44414, AT1G44740, AT1G45100, AT1G45150, AT1G45160, AT1G45229, AT1G45234, AT1G45236, AT1G45242, AT1G45545, AT1G47330, AT1G47480, AT1G47497, AT1G47730, AT1G47900, AT1G48315, AT1G48360, AT1G48405, AT1G48550, AT1G48560, AT1G48580, AT1G48650,
AT1G48750, AT1G48820, AT1G48870, AT1G48900, AT1G48950, AT1G49015, AT1G49020, AT1G49330, AT1G49580, AT1G49640, AT1G49650, AT1G49700, AT1G49850, AT1G50000, AT1G50080, AT1G50220, AT1G50380, AT1G50440, AT1G50980, AT1G51055, AT1G51120, AT1G51310, AT1G51350, AT1G51650, AT1G52370,
AT1G52430, AT1G52710, AT1G52910, AT1G53010, AT1G53163, AT1G53366, AT1G53370, AT1G53530, AT1G53542, AT1G53645, AT1G53780, AT1G53950, AT1G54240, AT1G54320, AT1G54850, AT1G54870, AT1G55200, AT1G55530, AT1G55790, AT1G55980, AT1G56150, AT1G56180, AT1G56190, AT1G56290, AT1G57860,
AT1G58090, AT1G59675, AT1G59780, AT1G59865, AT1G59960, AT1G59970, AT1G60080, AT1G60110, AT1G60360, AT1G60370, AT1G60690, AT1G60720, AT1G60750, AT1G60990, AT1G61030, AT1G61150, AT1G61667, AT1G61750, AT1G62660, AT1G62850, AT1G62935, AT1G63190, AT1G63230, AT1G63610, AT1G63660,
AT1G63860, AT1G63980, AT1G64185, AT1G64405, AT1G64430, AT1G64530, AT1G64561, AT1G64563, AT1G64572, AT1G64700, AT1G64880, AT1G64890, AT1G65080, AT1G65270, AT1G65280, AT1G65342, AT1G65481, AT1G65483, AT1G65550, AT1G66245, AT1G66480, AT1G66540, AT1G66820, AT1G66850, AT1G67510,
AT1G67620, AT1G67760, AT1G67860, AT1G67865, AT1G68030, AT1G68200, AT1G68238, AT1G68360, AT1G68410, AT1G68420, AT1G68580, AT1G68862, AT1G68872, AT1G68875, AT1G69060, AT1G69160, AT1G69485, AT1G69510, AT1G69587, AT1G70080, AT1G70350, AT1G70360, AT1G70600, AT1G70790, AT1G70949,
AT1G70950, AT1G71015, AT1G71020, AT1G71170, AT1G71180, AT1G71210, AT1G71240, AT1G71450, AT1G71460, AT1G71470, AT1G71520, AT1G71530, AT1G72010, AT1G72030, AT1G72130, AT1G72160, AT1G72170, AT1G72250, AT1G72500, AT1G72800, AT1G73020, AT1G73160, AT1G73230, AT1G73530, AT1G73970,
AT1G73980, AT1G74330, AT1G74370, AT1G74390, AT1G74400, AT1G74448, AT1G74450, AT1G74460, AT1G74470, AT1G74929, AT1G75290, AT1G75640, AT1G75650, AT1G75717, AT1G76020, AT1G76230, AT1G76370, AT1G76400, AT1G76405, AT1G76510, AT1G76620, AT1G76740, AT1G76940, AT1G77122, AT1G77190,
AT1G77280, AT1G77400, AT1G77420, AT1G77580, AT1G77620, AT1G77700, AT1G78620, AT1G78640, AT1G78830, AT1G79010, AT1G79030, AT1G79160, AT1G79190, AT1G79290, AT1G79520, AT1G79540, AT1G79640, AT1G79660, AT1G79870, AT1G80060, AT1G80200, AT1G80250, AT1G80400, AT1G80530, AT1G80580,
AT1G80700, AT1G80990, AT2G01023, AT2G01060, AT2G01080, AT2G01090, AT2G01130, AT2G01330, AT2G01720, AT2G02880, AT2G04090, AT2G04360, AT2G04845, AT2G04900, AT2G05120, AT2G05160, AT2G05220, AT2G05920, AT2G07687, AT2G12170, AT2G12461, AT2G12462, AT2G12935, AT2G13950, AT2G14860,
AT2G14878, AT2G16230, AT2G16240, AT2G16250, AT2G16360, AT2G16580, AT2G16750, AT2G17020, AT2G17030, AT2G17650, AT2G17660, AT2G17670, AT2G17845, AT2G17960, AT2G18680, AT2G18900, AT2G19080, AT2G19220, AT2G19270, AT2G19280, AT2G19630, AT2G19710, AT2G20362, AT2G20400, AT2G20465,
AT2G20500, AT2G20784, AT2G20830, AT2G20835, AT2G20970, AT2G21300, AT2G21340, AT2G21520, AT2G21720, AT2G21780, AT2G21860, AT2G21980, AT2G22201, AT2G22400, AT2G22425, AT2G22580, AT2G22590, AT2G22900, AT2G23160, AT2G23321, AT2G23520, AT2G24320, AT2G24330, AT2G24945, AT2G25010,
AT2G25120, AT2G25130, AT2G25280, AT2G25409, AT2G25420, AT2G25530, AT2G25970, AT2G26135, AT2G26355, AT2G27285, AT2G27330, AT2G27340, AT2G27390, AT2G27680, AT2G28507, AT2G28620, AT2G28690, AT2G28720, AT2G28780, AT2G28920, AT2G29500, AT2G29510, AT2G29590, AT2G30320, AT2G30350,
AT2G30362, AT2G30460, AT2G30480, AT2G30560, AT2G30690, AT2G30780, AT2G31130, AT2G31141, AT2G31370, AT2G31410, AT2G31460, AT2G31710, AT2G32240, AT2G32380, AT2G32450, AT2G32785, AT2G32850, AT2G33180, AT2G33250, AT2G33280, AT2G33350, AT2G33520, AT2G33650, AT2G33655, AT2G33660,
AT2G33796, AT2G33840, AT2G33847, AT2G33920, AT2G34000, AT2G34310, AT2G34910, AT2G35040, AT2G35220, AT2G35290, AT2G35450, AT2G35460, AT2G35490, AT2G35540, AT2G35580, AT2G35605, AT2G35658, AT2G35795, AT2G35900, AT2G35920, AT2G36130, AT2G36200, AT2G36220, AT2G36240, AT2G36885,
AT2G37100, AT2G37160, AT2G37400, AT2G37470, AT2G37478, AT2G37480, AT2G37650, AT2G37680, AT2G37690, AT2G37750, AT2G37840, AT2G37890, AT2G37975, AT2G38000, AT2G38152, AT2G38350, AT2G38365, AT2G38390, AT2G38480, AT2G38695, AT2G39100, AT2G39620, AT2G39650, AT2G40450, AT2G40480,
AT2G40990, AT2G41080, AT2G41231, AT2G41550, AT2G41600, AT2G41610, AT2G41705, AT2G41730, AT2G41905, AT2G41960, AT2G42080, AT2G42425, AT2G42480, AT2G42485, AT2G42750, AT2G42940, AT2G42950, AT2G42990, AT2G43270, AT2G43700, AT2G43770, AT2G43800, AT2G43865, AT2G43960, AT2G43990,
AT2G44140, AT2G44390, AT2G44400, AT2G44730, AT2G44735, AT2G44830, AT2G44860, AT2G44870, AT2G44940, AT2G45135, AT2G45260, AT2G45590, AT2G45620, AT2G45860, AT2G45870, AT2G46140, AT2G46308, AT2G46520, AT2G46900, AT2G47050, AT2G47390, AT2G47660, AT2G47740, AT2G47870, AT2G47895,
AT2G48060, AT2G48080, AT2G48090, AT2G48100, AT3G01015, AT3G01060, AT3G01160, AT3G01170, AT3G01400, AT3G01435, AT3G01490, AT3G01516, AT3G01520, AT3G01560, AT3G01580, AT3G01620, AT3G01790, AT3G01880, AT3G01890, AT3G02120, AT3G02125, AT3G02700, AT3G02710, AT3G02790, AT3G02810,
AT3G03080, AT3G03130, AT3G03270, AT3G03272, AT3G03280, AT3G03456, AT3G03700, AT3G04350, AT3G04854, AT3G04890, AT3G04900, AT3G04903, AT3G04920, AT3G05000, AT3G05470, AT3G05602, AT3G05610, AT3G05670, AT3G05940, AT3G05975, AT3G06150, AT3G06160, AT3G06320, AT3G06340, AT3G06520,
AT3G06700, AT3G06830, AT3G07025, AT3G07030, AT3G07180, AT3G07185, AT3G07215, AT3G07290, AT3G07300, AT3G07540, AT3G07670, AT3G07920, AT3G08030, AT3G08636, AT3G08640, AT3G08670, AT3G08920, AT3G09000, AT3G09040, AT3G09050, AT3G09085, AT3G09280, AT3G09410, AT3G09430, AT3G09670,
AT3G09720, AT3G09730, AT3G09760, AT3G09800, AT3G09890, AT3G09980, AT3G10180, AT3G10190, AT3G10350, AT3G10530, AT3G10580, AT3G10590, AT3G10680, AT3G10810, AT3G10950, AT3G11100, AT3G11230, AT3G11290, AT3G11350, AT3G11390, AT3G11450, AT3G11460, AT3G11640, AT3G11990, AT3G12000,
AT3G12010, AT3G12012, AT3G12345, AT3G12350, AT3G12385, AT3G12390, AT3G12440, AT3G12540, AT3G12585, AT3G12587, AT3G12590, AT3G12840, AT3G12955, AT3G13226, AT3G13228, AT3G13275, AT3G13277, AT3G13672, AT3G13840, AT3G14075, AT3G14320, AT3G14390, AT3G14490, AT3G14540, AT3G14595,
AT3G14600, AT3G14910, AT3G15140, AT3G15160, AT3G15520, AT3G15830, AT3G15860, AT3G16120, AT3G16160, AT3G16200, AT3G16580, AT3G16750, AT3G16760, AT3G17712, AT3G17830, AT3G18190, AT3G18760, AT3G18840, AT3G19274, AT3G19615, AT3G19620, AT3G19630, AT3G20170, AT3G20300, AT3G20898,
AT3G21120, AT3G21300, AT3G21371, AT3G21380, AT3G21610, AT3G22540, AT3G22670, AT3G22750, AT3G22980, AT3G23170, AT3G23200, AT3G23310, AT3G23530, AT3G23700, AT3G23955, AT3G24030, AT3G24080, AT3G24120, AT3G24530, AT3G24690, AT3G24710, AT3G24715, AT3G25430, AT3G25610, AT3G25880,
AT3G26115, AT3G26350, AT3G26480, AT3G26490, AT3G26550, AT3G26855, AT3G26922, AT3G27040, AT3G27090, AT3G27230, AT3G27250, AT3G27290, AT3G27416, AT3G27420, AT3G27550, AT3G27870, AT3G27999, AT3G29060, AT3G29430, AT3G29635, AT3G30380, AT3G41761, AT3G41979, AT3G42660, AT3G43250,
AT3G43420, AT3G43610, AT3G43623, AT3G43750, AT3G44450, AT3G44704, AT3G44784, AT3G44955, AT3G45040, AT3G45050, AT3G45460, AT3G45570, AT3G45638, AT3G46500, AT3G46570, AT3G46700, AT3G46800, AT3G46810, AT3G46875, AT3G46950, AT3G46960, AT3G47180, AT3G47890, AT3G47910, AT3G48275,
AT3G48380, AT3G48425, AT3G48440, AT3G48490, AT3G48515, AT3G48950, AT3G49340, AT3G49890, AT3G50120, AT3G50123, AT3G50280, AT3G50300, AT3G50590, AT3G50880, AT3G51320, AT3G51325, AT3G51710, AT3G51870, AT3G52060, AT3G52130, AT3G52390, AT3G52470, AT3G52565, AT3G52570, AT3G52620,
AT3G52730, AT3G52860, AT3G52960, AT3G53320, AT3G53330, AT3G53365, AT3G54085, AT3G54150, AT3G54160, AT3G54360, AT3G54363, AT3G54366, AT3G54470, AT3G54740, AT3G54790, AT3G54800, AT3G55160, AT3G55390, AT3G55485, AT3G55590, AT3G55810, AT3G56020, AT3G56290, AT3G56300, AT3G56460,
AT3G56470, AT3G56610, AT3G56810, AT3G56930, AT3G57210, AT3G57220, AT3G57400, AT3G57440, AT3G57680, AT3G57730, AT3G57785, AT3G57810, AT3G58050, AT3G58180, AT3G58260, AT3G58390, AT3G58420, AT3G58530, AT3G58760, AT3G58860, AT3G58930, AT3G59052, AT3G59120, AT3G59290, AT3G59480,
AT3G59750, AT3G59870, AT3G59890, AT3G59930, AT3G60260, AT3G60318, AT3G60380, AT3G60480, AT3G60540, AT3G60680, AT3G60897, AT3G60910, AT3G60972, AT3G60990, AT3G61010, AT3G61035, AT3G61100, AT3G61105, AT3G61160, AT3G61180, AT3G61198, AT3G61260, AT3G61280, AT3G61520, AT3G61560,
AT3G61678, AT3G61980, AT3G62010, AT3G62060, AT3G62110, AT3G62240, AT3G62510, AT3G62590, AT3G62840, AT3G63090, AT3G63290, AT3G63390, AT3G63400, AT3G63510, AT4G00030, AT4G00085, AT4G00090, AT4G00530, AT4G00560, AT4G00752, AT4G00890, AT4G01130, AT4G02000, AT4G02090, AT4G02120,
AT4G02760, AT4G02880, AT4G02900, AT4G02940, AT4G03100, AT4G03115, AT4G03120, AT4G03440, AT4G03443, AT4G03620, AT4G03630, AT4G04223, AT4G04760, AT4G04953, AT4G05070, AT4G05380, AT4G07408, AT4G07950, AT4G08210, AT4G08460, AT4G08540, AT4G09150, AT4G09440, AT4G09450, AT4G09530,
AT4G09920, AT4G09965, AT4G09970, AT4G10010, AT4G10130, AT4G10140, AT4G10596, AT4G10815, AT4G11160, AT4G11175, AT4G11355, AT4G11385, AT4G11560, AT4G11570, AT4G11680, AT4G11690, AT4G11750, AT4G11940, AT4G11990, AT4G12005, AT4G12130, AT4G12280, AT4G12760, AT4G13220, AT4G13245,
AT4G13440, AT4G13590, AT4G13710, AT4G13960, AT4G14000, AT4G14290, AT4G14300, AT4G14350, AT4G14358, AT4G14380, AT4G14385, AT4G14390, AT4G14420, AT4G14720, AT4G14815, AT4G14905, AT4G14920, AT4G14990, AT4G15010, AT4G15020, AT4G15160, AT4G15460, AT4G15640, AT4G15650, AT4G15700,
AT4G15715, AT4G15955, AT4G16530, AT4G16650, AT4G16710, AT4G16748, AT4G16810, AT4G17085, AT4G17200, AT4G17990, AT4G18450, AT4G18490, AT4G18593, AT4G18596, AT4G18740, AT4G18920, AT4G19160, AT4G19220, AT4G19390, AT4G19610, AT4G19770, AT4G19910, AT4G20325, AT4G20920, AT4G21260,
AT4G21620, AT4G21700, AT4G21720, AT4G21926, AT4G22030, AT4G22350, AT4G22592, AT4G22840, AT4G22850, AT4G23820, AT4G23840, AT4G23895, AT4G23950, AT4G24025, AT4G24026, AT4G24030, AT4G24160, AT4G24231, AT4G24590, AT4G25070, AT4G25150, AT4G25290, AT4G25300, AT4G25386, AT4G25550,
AT4G25600, AT4G25770, AT4G26310, AT4G26670, AT4G26770, AT4G26860, AT4G26960, AT4G26965, AT4G26980, AT4G27090, AT4G27100, AT4G27395, AT4G27400, AT4G27415, AT4G27530, AT4G27840, AT4G28100, AT4G28440, AT4G28690, AT4G29250, AT4G29390, AT4G29450, AT4G29690, AT4G29735, AT4G29980,
AT4G30000, AT4G30010, AT4G30310, AT4G30320, AT4G30630, AT4G30740, AT4G30750, AT4G30760, AT4G31010, AT4G31020, AT4G31310, AT4G31520, AT4G31530, AT4G32030, AT4G32060, AT4G32265, AT4G32420, AT4G32430, AT4G32580, AT4G32590, AT4G32600, AT4G32900, AT4G32910, AT4G32970, AT4G33130,
AT4G33160, AT4G33180, AT4G33230, AT4G33390, AT4G33400, AT4G33540, AT4G33670, AT4G33740, AT4G33780, AT4G33930, AT4G33940, AT4G33945, AT4G34090, AT4G34170, AT4G34360, AT4G34412, AT4G35025, AT4G35030, AT4G35130, AT4G35610, AT4G36050, AT4G36440, AT4G36530, AT4G36660, AT4G36790,
AT4G36860, AT4G37409, AT4G37553, AT4G37660, AT4G37700, AT4G37920, AT4G38020, AT4G38200, AT4G38310, AT4G38380, AT4G38560, AT4G38690, AT4G38710, AT4G38820, AT4G38870, AT4G38930, AT4G39170, AT4G39190, AT4G39570, AT4G39590, AT4G39680, AT4G39745, AT4G39756, AT4G39760, AT4G39930,
AT59, AT5G01445, AT5G01710, AT5G01712, AT5G01910, AT5G01980, AT5G02280, AT5G02540, AT5G02570, AT5G02710, AT5G02740, AT5G02870, AT5G02890, AT5G03000, AT5G03110, AT5G03220, AT5G03250, AT5G03285, AT5G03370, AT5G03480, AT5G03990, AT5G04000, AT5G04020, AT5G04047, AT5G04070,
AT5G04350, AT5G04520, AT5G04610, AT5G05070, AT5G05220, AT5G05230, AT5G05250, AT5G05320, AT5G05330, AT5G05370, AT5G05710, AT5G05720, AT5G05820, AT5G05900, AT5G05910, AT5G05945, AT5G05960, AT5G05990, AT5G06060, AT5G06110, AT5G06120, AT5G06165, AT5G06350, AT5G06370, AT5G06380,
AT5G06430, AT5G06810, AT5G06865, AT5G06890, AT5G07080, AT5G07570, AT5G07850, AT5G07890, AT5G07950, AT5G07960, AT5G08055, AT5G08139, AT5G08200, AT5G08400, AT5G08480, AT5G08560, AT5G08570, AT5G08670, AT5G08680, AT5G08750, AT5G08770, AT5G09280, AT5G09290, AT5G09380, AT5G09390,
AT5G09430, AT5G09443, AT5G09445, AT5G09450, AT5G09510, AT5G09580, AT5G09720, AT5G09850, AT5G09995, AT5G10010, AT5G10070, AT5G10080, AT5G10290, AT5G10730, AT5G10880, AT5G10900, AT5G10910, AT5G11425, AT5G11430, AT5G11490, AT5G11600, AT5G11730, AT5G11840, AT5G12000, AT5G12270,
AT5G13200, AT5G13260, AT5G13380, AT5G13430, AT5G13770, AT5G13920, AT5G13950, AT5G14011, AT5G14090, AT5G14130, AT5G14140, AT5G14210, AT5G14240, AT5G14430, AT5G14590, AT5G14600, AT5G14650, AT5G14890, AT5G14900, AT5G14980, AT5G14990, AT5G15040, AT5G15050, AT5G15070, AT5G15175,
AT5G15340, AT5G15420, AT5G15430, AT5G15550, AT5G15570, AT5G15725, AT5G15870, AT5G15880, AT5G16280, AT5G16285, AT5G16410, AT5G16420, AT5G16660, AT5G16700, AT5G17070, AT5G17090, AT5G17410, AT5G17590, AT5G17630, AT5G17660, AT5G17670, AT5G17680, AT5G17750, AT5G17840, AT5G17900,
AT5G18037, AT5G18040, AT5G18150, AT5G18320, AT5G18340, AT5G18370, AT5G18590, AT5G18755, AT5G18790, AT5G19050, AT5G19090, AT5G19570, AT5G19930, AT5G19940, AT5G19960, AT5G20050, AT5G20660, AT5G21020, AT5G21070, AT5G21125, AT5G22070, AT5G22210, AT5G22450, AT5G22480, AT5G22520,
AT5G22620, AT5G22680, AT5G22760, AT5G23130, AT5G23750, AT5G23820, AT5G24040, AT5G24240, AT5G24250, AT5G24260, AT5G24340, AT5G25070, AT5G25080, AT5G25230, AT5G25475, AT5G25530, AT5G25580, AT5G25790, AT5G25820, AT5G26080, AT5G26114, AT5G26617, AT5G26740, AT5G26760, AT5G27220,
AT5G27760, AT5G27860, AT5G27970, AT5G33806, AT5G35180, AT5G36228, AT5G36240, AT5G37410, AT5G37470, AT5G37710, AT5G37930, AT5G38000, AT5G38050, AT5G38155, AT5G38260, AT5G38300, AT5G38550, AT5G38680, AT5G39230, AT5G39350, AT5G39410, AT5G39535, AT5G39560, AT5G39570, AT5G39630,
AT5G40270, AT5G40410, AT5G40630, AT5G40910, AT5G41020, AT5G41030, AT5G41330, AT5G41350, AT5G41612, AT5G41860, AT5G42053, AT5G42110, AT5G42150, AT5G42170, AT5G42220, AT5G42420, AT5G42610, AT5G43140, AT5G43175, AT5G43245, AT5G43660, AT5G44080, AT5G44540, AT5G44569, AT5G44570,
AT5G44690, AT5G44980, AT5G45275, AT5G45740, AT5G45745, AT5G45910, AT5G45990, AT5G46530, AT5G46660, AT5G46990, AT5G47170, AT5G47180, AT5G47229, AT5G47435, AT5G47540, AT5G47570, AT5G47590, AT5G48340, AT5G48360, AT5G48370, AT5G48630, AT5G48650, AT5G48780, AT5G48800, AT5G48835,
AT5G49040, AT5G49050, AT5G49280, AT5G49334, AT5G49430, AT5G49640, AT5G49920, AT5G50270, AT5G50330, AT5G50500, AT5G50860, AT5G51110, AT5G51530, AT5G51540, AT5G52390, AT5G52410, AT5G52420, AT5G52480, AT5G52490, AT5G52815, AT5G52950, AT5G52960, AT5G52990, AT5G53045, AT5G53048,
AT5G53270, AT5G53440, AT5G53480, AT5G53570, AT5G53592, AT5G53700, AT5G53840, AT5G53850, AT5G54010, AT5G54100, AT5G54940, AT5G54950, AT5G55400, AT5G55620, AT5G55680, AT5G55690, AT5G55720, AT5G55790, AT5G55800, AT5G55830, AT5G55840, AT5G55855, AT5G56100, AT5G56140, AT5G56940,
AT5G56960, AT5G56990, AT5G57060, AT5G57300, AT5G57400, AT5G58100, AT5G58150, AT5G58160, AT5G58210, AT5G58390, AT5G58610, AT5G58660, AT5G58740, AT5G58750, AT5G58980, AT5G58990, AT5G59170, AT5G59530, AT5G59613, AT5G59616, AT5G59732, AT5G59740, AT5G59850, AT5G60000, AT5G60580,
AT5G60700, AT5G60720, AT5G60760, AT5G60820, AT5G60840, AT5G61350, AT5G61360, AT5G61470, AT5G61620, AT5G61630, AT5G61680, AT5G61920, AT5G61990, AT5G62030, AT5G62130, AT5G62200, AT5G62290, AT5G62370, AT5G62570, AT5G62730, AT5G62830, AT5G62840, AT5G63550, AT5G63640, AT5G63830,
AT5G63900, AT5G63952, AT5G64160, AT5G64460, AT5G64490, AT5G64500, AT5G64550, AT5G64552, AT5G64572, AT5G64600, AT5G64710, AT5G64730, AT5G64820, AT5G64830, AT5G65000, AT5G65005, AT5G65030, AT5G65205, AT5G65320, AT5G65500, AT5G65530, AT5G65550, AT5G65560, AT5G65615, AT5G65650,
AT5G65760, AT5G65820, AT5G65950, AT5G66052, AT5G66120, AT5G66250, AT5G66340, AT5G66480, AT5G66558, AT5G66562, AT5G66564, AT5G66567, AT5G66790, AT5G66970, AT5G66980, AT5G67010, AT5G67220, AT5G67430, AT5G67510, AT5G67540, AT5G67550, ATA20, ATARCA, ATAUX2-11, AtCaN2,
ATCHX8, ATCS, ATDAD1, ATE1, ATG2, ATG8E, ATG8G, ATGRIP, ATHSRP54A, ATI2, ATK1, ATL43, ATL63, ATMPK8, ATN, ATNTH1, ATPQ, ATRAD17, ATSAC1B, ATSERAT3;1, ATTPPA, ATXRCC1, ATZW10, AUG7, AUR1,
AUX1, AVP1, B70, BAG1, BARD1, BBX17, BEH3, BET10, BG3, BGAL10, BGAL14, BGAL16, BGLU1, BGLU11, BGLU19, BGLU25, BGLU29, BGLU4, BHLH100, bHLH11, bHLH115, BIL4, BIOF, BLH8, BMY2,
BNQ3, BOP2, BPC5, BPS1, BPS2, BRCC36B, BRG3, BRM, BRXL1, BRXL4, BS14A, BSK1, BSK10, BSK11, BSK9, bZIP16, BZIP61, bZIP68, C2, CAM2, Cand2, Cand6, Cand7, CASP2, CAT7,
CBL3, CBSX4, CCP2, CCR1, CCR3, CCS, CCT, CDA1, CDC48B, CDC48C, CDKB1;1, CDKB2;2, CDKD1;1, CDKD1;3, CDKE;1, CDPK6, CER1, CHL-CPN10, CHLM, CHR1, CHR24, CHR4, CHX24, CHX26, CHX27,
CHX3, CHX6B, CIP8, CIPK4, CIPK9, ckl12, CKS, CLC-E, CLE16, CLE20, CLPB3, CLT1, CLT3, CNGC10, CNGC18, CNGC5, CNGC7, CNX1, CNX7, COBL11, COBL2, COP13, COPT2, COPT5, CP12-1,
CPK13, CPK15, CPK2, CPK20, CPUORF7, CRF8, CRK29, CRK31, CRK36, CRK38, CRR22, CRR6, CRT3, CSD2, CSDP1, CSLD3, CSLD4, CSLD6, CSLG2, CSP41A, CSTF77, CSY2, CTF2A, CUC2, CWINV2,
CYCA1;2, CYCB3;1, CYCD4;2, CYP702A8, CYP705A15, CYP705A28, CYP712A2, CYP716A1, CYP721A1, CYP72A7, CYP72C1, CYP76C7, CYP77A6, CYP81D5, CYP93D1, CYP96A1, CYP96A11, CYP96A13, CYP96A2, DAR6, DCL2, DCL3, DDB1A, DDB2, DDI1,
DEG10, DEG15, DET2, DET3, DEX1, DGD1, DGK4, DI19, DIC3, DIN11, DIN4, DML2, DOG1, DOT4, DPB2, DPD1, DPE1, DPMS1, DRNL, DRP5A, DUO3, DWF4, E2F1, EBP, EBS1,
EC1.5, ECA4, EDA10, EDA21, EDR1, EER4, EIF3G2, EIF3K, EIN4, ELF4, ELF4-L4, ELF5A-1, ELF6, ELO1, EMB1080, emb1129, emb1427, emb1441, emb1473, emb1513, EMB1789, emb1967, EMB2271, EMB2423, EMB2766,
EMB2786, EMB2804, EMB2813, EMB2816, EMB3003, EMB3101, EMB3120, EMB93, EMB976, ENODL16, ENODL17, ENODL2, ENODL6, EPC1, EPR1, ERD14, ERD7, ERF10, ERF13, ERF4, ESB1, ESP3, ESP4, EX2, EXL5,
EXO70B2, EXO70C1, EXO70C2, EXO70G2, EXO70H1, EXP3, EXPA17, EXPA2, EXPB2, FAB1D, FACE2, FADA, FAH1, FANCM, FAO3, FBP7, FBS4, FES1, Fes1B, FEY, FEZ, FH19, FHA2, FHIT, FIB4,
FIP1[V], FIS1B, FKBP15-2, FLA10, FLA2, FPS2, FRD3, FRL2, FU, FUC95A, FUS9, GA2OX7, GAE1, GAE5, GAMMA CA3, GAPA, GASA6, GATL7, GCN2, GCP1, GDPD2, GGPS4, GH9A3, GH9B12, GH9B8,
GHR1, GID1B, GLCAK, GLIP5, GLIP6, GLIP7, GLK2, GLN1;4, GLP4, GLP5, GLYI7, GNA1, GPAT3, GPS1, GPX7, GRF1, GRF12, GRF9, GRP20, GRV2, GSTL2, GT18, GTE3, GTE7, GTF2H2,
GulLO1, GulLO5, GulLO6, GUN4, GYRB1, HA8, HAC1, HAC5, HAT3.1, HB5, HBP5, HCC2, HCF109, HDA18, HDH, HDR, HHP5, HIP1, HIPP22, HMGA, HMT3, HOS15, HR1, HSC70-1, HSP1,
HTA12, HTA13, HTA7, HVA22K, HXK1, HYL1, IAA14, IAA20, IAA29, IAA32, IBS1, ICE1, ICME-LIKE1, ICR1, IDH-III, IDH-V, IDH-VI, ILL2, IMD2, IMD3, IMPA-1, IMPA-9, INV-E, IP5PI, IPP2,
IPT5, IQD22, IQD25, IQD27, iqd33, IRT1, IRX14-L, ISPF, ISU2, ITPK4, JAC1, JASON, JAZ10, JAZ6, JMJ14, JMJD5, KAO2, KAS III, KAT1, KCO6, KCS14, KCS18, KCS7, KEA5, KIN10,
KIN11, KING1, KP1, KT2, KUP5, LAC14, LAC16, LAC7, LACS6, LACS8, LAX3, LBD14, LBD22, LBD4, LBD41, LBD42, LBD7, LCBK2, LCR17, LCR53, LEC2, LFR, LGT8, LHB1B1, LHCB6,
LIG6, LIP1, LIS, LLG3, LOH1, LOL2, LOX3, LPA3, LPPgamma, LpxB, LpxD2, LRP1, LSD1, LSF1, LSF2, LSM1B, LSM2, LSM3B, LSP1, LSU3, LYM3, LysoPL2, MAG1, MAKR1, MAMI,
MAN7, MAP65-2, MAP70-2, MAPKKK13, MAPKKK15, MAPKKK18, MAPKKK5, MAPKKK7, MAPR2, MBD11, MBD4, MBD5, MBF1A, MC4, MC5, MC7, MCM10, MCM3, MCM5, MCM8, MDAR6, MEE20, MEE60, MES12, MES13,
MES5, MGD2, MGT6, MGT9, MIM, MIOX1, MIR156h, MIR166a, MIR167a, MIR169f, MIR2111a, MIR780, MIR823, MIR862, MIR867, MKP2, MLO5, MMT, MOD1, MOP10, MORF6, MOS11, MPK3, MRD1, MS3,
MSH3, MSI3, MSP2, MTPA2, MUS81, MYB118, MYB5, MYB93, MYB97, MYBR1, NAC014, NAC025, NAC049, NAC067, NAC075, NAC084, NAC089, NAM, NAP57, NAP7, NCRK, NDB2, NDC1, NdhT, NEK4,
NET3C, NF-YB11, NF-YC13, NF-YC7, NFD1, NFD5, NFXL1, NHL8, NHX2, NHX8, NIH, NIMIN-2, NOV, NOXY38, NP1, NPY5, NRPA2, NRPD1B, NRPD2A, NRS/ER, NRT1.1, NRT1.8, NRT2.5, NTMC2T6.2, NUDT12,
NUDT21, NUDT24, NUDX14, NUDX26, OCT4, OEP6, OFP14, OFP8, OGG1, OPR1, ORG1, OSH1, OSM34, OTP85, OVA1, OVA2, OWL1, P1R1, PAA2, PABN1, PAD3, PAO1, PAO3, PAP1, PAP17,
PAP24, PAP28, PAPS2, PAPS3, PARC6, PBS1, PCME, PDCB3, PDCB4, PDE149, pde191, PDE312, PDE318, PDE334, PDF2, PDIL1-4, PDIL1-5, PDK, PDV1, PDV2, PELPK2, PERK14, PERK4, PERK5, PEX10,
PEX11C, PEX14, PFK4, PFK6, PGAZAT, PGSIP4, PHB6, Phox2, PHT1;4, PHT3;3, PHT4;2, PHT4;3, PI-4KBETA2, PI4K GAMMA 1, PIMT1, PIN1AT, PIP5K3, PIRL3, PK1, PLA2-DELTA, PLDP1, PLL2, PLP4, PLR1, PMD1,
PMDH2, PME1, PMEPCRF, PMI2, PMP, PMSR1, PnsB1, PnsL3, PNT1, POLD3, POM1, POP1, POP4, PP2-B11, PP2A-4, PP2C5, PPa5, PPC1, PPD1, PPDK, PPI2, PPK1, PPR2, PRA1.B2, PRA1.B4,
PRAF1, PREP2, PRF3, PrfB3, PRK6, PRN, PRPL35, PRS3, PRXR1, PSAD-1, PSAT1, PSB27, PSBQA, PSBR, PSD1, PSF2, PTAC2, PTAC3, PUB13, PUB8, PUB9, PUCHI, PUM4, PUP12, PUR7,
PYL10, PYL2, QUA1, RABA1d, RABA1i, RABA2D, RABC2b, RAD23B, RAD5, RAD51D, RALF23, RALFL17, RALFL22, RALFL25, RALFL33, RAP2.11, RAP2.4, RAPTOR1, RBK2, RBP45B, RBP47C, RBP47C', RBX1, RCK, RCN1,
RD26, RDH2, RDM1, RDUF2, RECA1, REN1, REP, REV3, RFC1, RFC3, RGP5, RH8, RHS17, RIBA3, RIC3, RIP1, RL2, RLF, RLP33, RLP34, RLP36, RMA1, RMI1, ROP1, ROPGEF1,
ROPGEF11, ROPGEF12, ROPGEF14, ROPGEF9, ROT3, RP1, RPA2, RPA70C, RPH1, RPL24A, RPL27AB, RPL3B, RPS17, RPS4, RPS6, RPT4A, RR14, RRS1, RS27A, RS2Z32, RSW3, RSZ21, RSZ22a, RTFL12, RTFL20,
RTM3, RUG3, RVE1, SAMTL, SAP5, SAUR24, SBP1, SCAMP2, SCE1, SCL21, scpl1, scpl20, scpl23, scpl50, SCR, SCRL11, SCRL13, SCRL23, SCRL26, SCRL8, SDG14, SDG2, SDH2-3, SDH6, SDP6,
SEC15B, SECE1, SERAT3;2, SETH6, SFH3, SGP2, SGT, SHA, SHA1, SHI, SHM3, SHT, SIB1, SIP1, SIRANBP, SK32, SKIP, SKL2, sks13, sks8, SKU5, SLD2, SLO1, SLP1, SMP1,
SMU1, SNF7.1, SOFL2, SOG1, SOS5, SP1L4, SPA2, SPI, SPL5, SPL8, SPPA, SPPL1, SQD1, SR34a, SR34b, SRF1, SS2, SS3, SSL2, SSL3, SSP4, STN8, STP6, STP7, STR16,
STY1, SUA, SUB, SUC9, SULTR3;2, SUS2, SUVH1, SUVH4, SUVR4, SWI3B, SYCO ARATH, SYNC3, SYTA, TAF12, TAF2, TAF4, TAF8, TBL12, TBL18, TBL36, TCP24, TDT, TET4, TEX1, TH1,
THO1, Tic20-I, Tic20-II, Tic20-V, TIC21, Tic22-III, TIM17-3, TIM23-3, TIM9, TIP1, TIP1;3, TIP3;1, TIR1, TLP3, TLP7, TOC1, TOM22-V, TOM5, TOPP9, TPK4, TPPG, TPR12, TPR14, TPS12, TPX1,
TRFL3, TRM14, TRM25, TRM4, TRX z, TRXF2, TSM1, TT4, TTA2, TTL, TTL4, TTN10, TTN8, TUA2, TUB1, TXR1, U11/U12-31K, U6-26, UAP56a, UBC32, UBQ1, UBQ3, UBQ4, UBQ5, UCNL,
UGT74B1, UMAMIT1, UMAMIT12, UMAMIT25, UNE16, UNE4, UP6, UPF3, UPL1, UPP, UPS5, USP, UTR5, UTR6, UXS5, VAB1, VAMP723, VAT1, VHA-C3, VHA-E2, VHP2;2, VLN5, VMA10, VPS35C, VPS46.2,
VPS9A, VTC2, VTC4, WES1, WHY1, WOX7, WRKY18, WRKY19, WRKY29, WRKY62, WRKY66, WRKY67, XBAT32, XBCP3, XID, XIE, XIK, XLG1, XLG2, XPB2, XRN3, XTH12, XTH31, XXT5, XYLT,
YCF37, YLS8, YSL6, ZAT, ZAT7, ZIP9, ZYP1a

Regulon: LBD19 binding targets
Family: LOBAS2
Product: LOB domain-containing protein 19
GEO sample: GSM1925387
